Organism: Rattus norvegicus
Source: Gene Ontology annotations
Aspect: biological process
Further genes annotated only to more specific terms: 584
Evidence codes: IEA electronic annotation; IMP mutant phenotype; ISO sequence orthology; ISS sequence or structural similarity

Genes annotated directly (2):
- Igf1 (insulin-like growth factor 1): involved in, IMP PMID:8575560
- Sox9 (SRY-box transcription factor 9): involved in, ISS; IEA; ISO

Genes annotated directly: involved in, IEA (6):
- Ubash3b (ubiquitin associated and SH3 domain containing, B)
- Cd22 (CD22 molecule)
- Nlrc3 (NLR family, CARD domain containing 3)
- Itch (itchy E3 ubiquitin protein ligase)
- Ifnb1 (interferon beta 1)
- Ubash3a (ubiquitin associated and SH3 domain containing, A)

GO term: negative regulation of immune system process
Any process that stops, prevents, or reduces the frequency, rate, or extent of an immune system process.
Identifier: GO:0002683
Synonyms: down regulation of immune system process; down-regulation of immune system process; downregulation of immune system process
Parent terms: is a regulation of immune system process; is a negative regulation of biological process
Regulates: negatively regulates immune system process
Child terms with annotated genes: negative regulation of antigen processing and presentation (8); negative regulation of tolerance induction (2); negative regulation of leukocyte migration (54); negative regulation of leukocyte activation (217); negative regulation of immune effector process (143); negative regulation of mast cell apoptotic process (4); negative regulation of erythrocyte clearance (2); negative regulation of toll-like receptor signaling pathway (30); negative regulation of toll-like receptor 2 signaling pathway (6); negative regulation of toll-like receptor 4 signaling pathway (17); negative regulation of toll-like receptor 5 signaling pathway (1); negative regulation of toll-like receptor 6 signaling pathway (1); negative regulation of cytoplasmic pattern recognition receptor signaling pathway (64); negative regulation of immune response (213); negative regulation of antigen receptor-mediated signaling pathway (49); negative regulation of activation-induced cell death of T cells (4); negative regulation of hemopoiesis (129); negative regulation of Fc-gamma receptor signaling pathway involved in phagocytosis (1); negative regulation of T cell costimulation (2)
